meiotic spindle midzone
Caenorhabditis elegans, Gene Ontology annotations

The area in the center of the meiotic spindle where the spindle microtubules from opposite poles overlap.

Identifier: GO:1990385
Parent terms: is a spindle midzone; part of meiotic spindle
Aspect: cellular component
Evidence codes: IDA direct assay

Genes annotated directly (1):
- csc-1 (Chromosome segregation and cytokinesis defective protein 1): located in, IDA PMID:12707312
